regulation of respiratory system process
Mus musculus, Gene Ontology annotations

Any process that modulates the frequency, rate or extent of a respiratory system process, an organ system process carried out by any of the organs or tissues of the respiratory system.

Identifier: GO:0044065
Parent terms: is a regulation of respiratory gaseous exchange; is a regulation of system process
Regulates: regulates respiratory system process
Child terms with annotated genes: regulation of respiratory gaseous exchange by nervous system process (14)
Aspect: biological process
Evidence codes: IEA electronic annotation; IMP mutant phenotype; ISO sequence orthology; ISS sequence or structural similarity

Genes annotated directly (3):
- Fto (FTO alpha-ketoglutarate dependent dioxygenase): involved in, IMP PMID:19234441
- Mtg1 (mitochondrial ribosome-associated GTPase 1): involved in, ISS; IEA; ISO
- Mtg2 (mitochondrial ribosome associated GTPase 2): involved in, IEA; ISO

Further genes annotated to more specific terms (14):
- Adora1 (adenosine A1 receptor)
- Atp1a2 (ATPase, Na+/K+ transporting, alpha 2 polypeptide)
- Cc2d1a (coiled-coil and C2 domain containing 1A)
- Glra1 (glycine receptor, alpha 1 subunit)
- Gls (glutaminase)
- Gsx2 (GS homeobox 2)
- Mecp2 (methyl CpG binding protein 2)
- Nlgn1 (neuroligin 1)
- Nlgn2 (neuroligin 2)
- Nlgn3 (neuroligin 3)
- Pbx3 (pre B cell leukemia homeobox 3)
- Phox2b (paired-like homeobox 2b)
- Tlx3 (T cell leukemia, homeobox 3)
- Tshz3 (teashirt zinc finger family member 3)
